Gene set: PMC8901773-41598 2022 7986 MOESM3 ESM.xls-PGJ2 Vs LPS-Gene Symbol ENSEMBL ID IRF6
Species: Homo sapiens
Database: Enrichr library Rummagene transcription factors
Study: PMC8901773
Set type: gene sets mined from supplementary tables of open-access papers
Resource: https://rummagene.com/

Genes (177):
RSAD2, NHLH1, CROCC2, TNFAIP3, CCL3L1, CHD7, PRKDC, CSF2, GIGYF1, DAPK1, IGFBP5, LUC7L, ABCC10, SLC9A5, MAML2, PACC1, MSI2, E4F1, TET2, KLHL21, ZNF484, PPP4R3A, GADD45G, TOR1AIP1, SERPINE1,
STMND1, CACNA1D, PMAIP1, RIMKLB, MAP3K14, MYH3, CREBZF, RAP2B, SLC16A6, TFAP4, CXCL1, DYRK1A, SMIM14, MEOX1, SPTBN1, HNRNPH1, FIBCD1, MAST4, TCF7L2, GHSR, SPINK6, EGR1, SH3RF1, AMPD3, CCNL1,
NAPB, TP53INP1, NFKBIA, CCL3L3, RGS2, DDX17, GSAP, CHST11, UGCG, LRRC8D, SLC25A41, HOXB6, IDO1, ZC3H12A, FCRL5, FCRL3, CCL8, PENK, MFNG, BTBD7, CSF3, MMP11, JDP2, OLFM4, KCNJ14,
ZNF263, TGIF2, CORO6, FAM76A, PSPC1, CSF1, TCIM, APLNR, RGS16, INTS6L, ACTR2, EPHA2, IGF1, EPM2AIP1, UBN2, DUSP16, NEMP2, PNN, ARHGEF11, PPP1R12B, ZNF628, ZNF217, SNRNP48, FNIP2, CCL3,
SUSD6, TMEM254, PDGFA, FOSL2, OTUD4, CCNL2, IL1A, SERPINI2, AKAP17A, RBBP5, TXNDC5, MYH7B, ZNF236, TRIM8, DDX6, DOCK8, MT-ND6, MSL2, FRRS1L, RYR2, USP20, CXCL3, PIM1, CCN1, GDAP1,
CXCL2, MORF4L1, LEF1, POMT2, RAPGEF2, ZNF317, TANC1, KCNE4, DDX20, RND1, TIPE1, NFKBID, CD44, SLC20A1, ARRDC4, CYP1A1, FNBP4, CCDC6, SH2D7, CYP26B1, DLG4, TCAIM, OXSR1, MT-ND4L, EDN1,
TRIM56, SDR16C5, TTLL10, ADAR, CCL18, NRP1, IFFO2, AKAP17BP, SRSF5, SVIL, IL6, NT5DC3, HNRNPL, SCO1, AMOTL2, TAPT1, ZNF268, OLFML2B, KLHL18, DNAJC16, RINL, XYLT1, ANKS3, CEMIP2, KDM7A,
NFKBIZ, RSRP1
